# Mixed PDB:200045 4Skin mix2 4Skin Fibro

Organism: Homo sapiens
Source: Enrichr library ProteomicsDB 2020
Set type: proteins with high abundance in a cell line or tissue by mass spectrometry
Resource: https://www.proteomicsdb.org/

Genes (445):
GALC, HSPB6, BRD7, FN1, CBX5, SENP6, TUBB2A, AURKA, GNB1, GRB7, MT-ND1, ZFP62, HSD11B2, POP4, ZNF121, EPC1, PCGF2, PRODH, BNIP2, SLC25A13, DHCR24, EMSY, BSG, RCC2, JARID2,
PXDN, SNAPC4, STAG2, KCTD15, ZMYND8, LAMA5, ECHDC3, CDCA7L, WNT5A, HNRNPH3, POLRMT, IGF2BP2, CNRIP1, SLC25A1, PLCL2, MCOLN2, LATS1, MOXD1, QKI, DNMT3B, GPC4, TRIOBP, GPRC5B, CBFA2T2, PTPN14,
NONO, VANGL2, MDN1, MTA3, ZNF691, TUBB2B, LBH, IGF2BP1, DBT, LZTS2, LARP6, VPS13D, PZP, MAPK8IP3, COL6A2, CCT6B, CRABP2, ARMCX2, SUDS3, TPST2, NDUFB4, HELB, CADPS2, GJA1, YIPF5,
LUM, MAU2, HAUS7, PSMD4, CGNL1, CREG1, GPC6, SUGP2, ECI2, DESI2, RAI14, MCL1, RABAC1, RIN2, DNMT3A, SHROOM2, SAP130, ILF3, SENP3, P3H4, IGFBP2, ZNF219, PCSK9, FUBP3, MRC2,
SIN3B, ADD2, PDHB, MSI1, SMPDL3B, MPV17, TXNDC15, GNAI2, RCN3, CASZ1, PRSS8, PTPRS, OCLN, LIN28A, ACSS3, PPP1R9A, SNW1, ATP2B4, SACM1L, NOCT, KIDINS220, CTSV, SAP30, ELOC, ALPL,
RERE, PODXL, MGAT4B, GPX7, FDFT1, BANP, FARP1, ANPEP, PPT2, VIRMA, HNRNPU, FCGRT, TOP3A, SLC2A3, RREB1, BRD3, TERF1, ITM2C, EXOSC1, RUFY2, LRP8, CXADR, USP28, FGF2, PTBP2,
L1TD1, RPRD1A, ROBO1, KIF7, PIK3C2G, MYEF2, COL1A2, GPC1, TNRC6C, PATZ1, ABCA2, SYDE1, DPPA4, ANKRD46, SV2A, AGPAT4, CAMLG, ZNF516, PALS1, GGT7, CLDN6, CHD6, CERCAM, ORC3, DNAJC16,
SALL2, HSD17B4, DEGS1, KANK2, DGCR8, TRPM7, CNN2, WRN, DAB2, C2CD2L, LRP1, ARL6IP4, PBX1, CD40LG, CPVL, TEX10, HDAC2, CCDC127, NKAP, KIRREL1, IGF1R, SKP2, ZNF512, MMS22L, GPSM2,
SEMA4C, PAFAH2, HSPG2, ELAVL1, ARG2, MYO9A, WLS, DIP2C, LLGL1, LIN7A, PHYH, EHMT2, APOE, LAMA1, SHANK2, FBLN1, OAT, PTBP1, PHC1, LRIF1, ANGEL2, HNRNPL, SECISBP2, NR2F6, TTC21B,
FADS2, COL12A1, CBX2, CDC42EP3, PCOLCE, COL5A2, AASS, ZNF462, SBF2, SREBF2, ARSL, SERPINE2, P3H3, FANCA, FERMT2, MEST, RCOR2, FBN1, EPB41L5, SPINT1, NDUFA13, AP2M1, TYW1, DDX39B, FAP,
PTRH2, FMN1, NME4, SELENOM, POU5F1, ARID3B, NIPSNAP1, ALG12, COL18A1, RAP1GAP, TNS1, YIPF6, MFGE8, LAMB1, SNTB2, KDM5B, ALDH1L1, ARVCF, SOX2, IL6ST, ARHGAP39, HNRNPD, PARD6B, HNRNPM, RPL5,
FZD7, SDF2, PIK3R2, P4HA2, NUS1, COL6A3, CEBPZ, LMTK2, GDPD1, HNRNPAB, EXOSC4, EVI5, COL14A1, PARP1, CTSC, QPCTL, PTPRG, LOX, SRSF7, COL6A1, MPDZ, TNFRSF10A, KDM2B, GLB1L2, ZMYM2,
UBP1, HNRNPR, CSPG4, HIRA, SEPTIN3, BEND3, EPB41L4B, ABCG1, TPCN1, TLCD1, SNRNP40, MDK, TTYH3, PARVA, ACAD11, SAP30L, PDGFRB, ARID2, SIN3A, SYNC, ARAP2, LOXL2, MACROH2A2, ITIH1, CDK17,
PSD3, CSPP1, PTPN13, FKBP8, ZNF532, GLA, RRAS2, DDX17, PSPC1, LRRC8E, KDM1A, BTD, BRMS1L, COL5A1, RAB39A, RRAGA, DNAJB4, CRABP1, ZDHHC17, PHF20, DSTYK, RND3, WDR45, EDIL3, C1GALT1,
GPX8, PCDH1, PRCP, RPA3, CAMKV, CYP2S1, TMED3, CISD1, RB1CC1, TEAD1, NEK7, FCER1G, OGDHL, ROR1, KYAT3, JADE3, SALL4, NOP10, NT5DC2, IDNK, C15orf40, HAPLN1, UBN2, MMP14, EHD2,
DEPDC7, CDK18, DYNLT1, SNX14, ABHD4, MRM1, XXYLT1, PIPOX, CHD7, GLG1, SERPINH1, BNIP3L, NDUFAB1, VSNL1, MANSC1, EXOSC5, PCCA, GTF3C2, SIK2, CHD9, SNX33, VASN, JADE1, SUMO1, SRP14,
PLD2, HSPA13, TNRC18, COL1A1, OPHN1, EPN2, RSAD1, RBPMS, COL4A1, PARS2, CSRP2, DTNB, TAGLN, PHLDB1, ADAT1, ZBTB2, RBPMS2, ARHGAP19, POU2F1, CENPX, PLXNA2, BRCA2, FAAP100, AGAP2, LMNB1,
NUDT14, CECR2, ALDH1L2, ITGB8, FRAS1, NDEL1, CD72, CELF1, KAT7, PTK7, SH3BP5L, SRGAP1, AAAS, SEC11A, BCOR, IFT122, ABCG2, EPHA1, USP40, DNAJB5
